Organism: Homo sapiens
Source: ChEA3 tissue library, colon
Content: genes co-expressed with the factor in samples of this tissue

Co-expressed genes (300):
DPH7, STK11IP, CDK5RAP3, GGA3, DNAJC4, GLI4, DCAF15, INO80E, METTL26, CHKB, SPSB3, TRAPPC14, PPOX, TRMT1, DDX56, TRMT2A, FHOD1, AC093838.4, TELO2, CDK10, FBXL6, MIIP, COG4, CCS, ZFYVE19,
GMPPA, KCTD13, E4F1, TEPSIN, B3GAT3, SLC75A1, TP53I13, PIH1D1, ZBTB17, PRPF40B, USF1, WASH3P, DPM2, CIAO3, TRPT1, SUPT5H, MATCAP1, ZNF580, ARAF, UQCC2, CLASRP, SH3GLB2, SF3A2, TRABD, SIRT7,
FCHSD1, CXXC1, MTG1, TMUB1, TRIP10, STXBP2, CHTF18, MRPL2, TMEM175, BABAM1, PICK1, EIF4EBP3, CDK9, DHX16, CNKSR1, NPRL2, SH2B1, RAD23A, SSH3, UBXN11, RSAD1, C20orf96, LYPLA2, POLR2H, RAD9A,
IP6K2, SHARPIN, SUPT7L, STRADA, PGAP2, FIZ1, ZNF444, MUS81, UBQLN4, PPAN, CCDC61, TNFRSF25, FAM156B, RPS28, RANBP3, ABHD11, RIN1, SLC35H1, SNRPA, YJU2B, PRCC, MED25, SGSM3, BRMS1, CPSF7,
SIGIRR, MED16, PRR5, INTS11, EWSR1, REEP4, MYL5, NDUFA11, MAP1LC3A, SUGP1, DDX41, FBXO46, PAM16, UBALD1, ZNF76, AARSD1, ABCB8, TBC1D10A, RUSC1, MUTYH, RNASEK, QTRT1, CCHCR1, KIF22, RABGGTA,
TMEM161A, GTF3C5, KXD1, TBCB, HIP1R, TARBP2, WDR83OS, LMF1, ZNF767P, TAFAZZIN, HCFC1R1, WDR18, SIRT3, DUSP23, DCXR, UBE2I, ZC3H3, THAP3, PSME3IP1, TJAP1, WASH6P, ZNF775, RAB11B, POLR2E, EXOSC5,
SCAF1, GALT, MRPL43, PPCDC, PMF1, TCIRG1, HAUS7, LMNTD2, JMJD8, CRIP1, XRCC1, AUP1, PANK4, CSNK1D, C14orf93, NDUFB10, SNAPC2, TAF1C, DNAJB2, BCS1L, BACC1, TAB1, DHPS, SMG9, TCHP,
UBE2G2, DYNC2I2, RPP25L, CZIB, RRP7BP, DNAJC17, DUS3L, ZNF282, RGL3, UNK, TMEM205, TECR, SGF29, ATP5MC2, MRPL23, IDH3G, RFXANK, C6orf136, MEN1, CCDC159, FKBP2, RTL8A, ZNF593, CENPT, GRB7,
SLC27A3, ZFPL1, JOSD2, PPP1R16A, NDUFB11, NDOR1, PIK3R2, DEDD2, HTRA2, TUBGCP2, LUC7L, APBB3, CPSF4, MED15, HDAC10, SNU13, ATAT1, CBLC, NT5C, COPE, SNRNP70, NME3, NDUFS5, NFYC, CARD19,
RNF25, TMEM42, HSBP1L1, PHPT1, PELP1, BAD, ABCC10, ZFAND2B, DGUOK, BORCS8-MEF2B, ASCC2, DDX49, PILRB, PRKRIP1, PEX16, TMEM143, PRPF31, NDUFA3, BIN3, CCDC12, ATG4B, TMEM198B, HSPB1, DMAP1, DENND6B,
KRI1, PLA2G6, PYROXD2, NRF1, ZBTB48, CDPF1, TOP3B, NELFE, SF3B5, FLAD1, PNPLA7, TMCO6, MRPL12, SURF1, ACBD4, RBX1, MRPL34, DRAP1, PPDPF, DOK1, USB1, ARRDC1, C8orf82, KIFC2, POP5,
DCAKD, SPATA2L, CDK2AP2, PLA2G4B, DHRS4L2, PSMD4, NTHL1, TIMM13, MROH1, ZBTB45, MSTO1, POLR2I, PEX14, YIPF2, MLST8, IKBKG, TTLL4, ANKMY1, STUB1, PCSK4, RPUSD1, ABHD8, COA4, ZNF691, COMMD7

Transcription factor: ZNF692 (zinc finger protein 692)
